Organism: Mus musculus
Source: MSigDB 2026.2.Mm, Mammalian Phenotype Ontology

Members (10):
- Bpifa1 (BPI fold containing family A, member 1)
- Casp4 (caspase 4, apoptosis-related cysteine peptidase)
- Cd300lf (CD300 molecule like family member F)
- Clec4n (C-type lectin domain family 4, member n)
- Cul5 (cullin 5)
- Cxcl5 (C-X-C motif chemokine ligand 5)
- Il33 (interleukin 33)
- Mefv (Mediterranean fever)
- Nlrp1b (NLR family, pyrin domain containing 1B)
- Pycard (PYD and CARD domain containing)

Gene set: MP_ABNORMAL_INTERLEUKIN_1_ALPHA_SECRETION
anomaly in the production or release of an interleukin-1 subtype that occurs as a membrane-bound pro-protein form that is cleaved by proteases to form a secreted mature form; both membrane-bound and secreted forms of interleukin-1alpha are biologically active
Exact source: MP:0008653
